Compound: NSC125034
Species: Homo sapiens
Database: DSigDB
Evidence: ChEMBL activity

Targets (7):
- ALDH1A1 (aldehyde dehydrogenase 1 family member A1): Potency 3981.1 nM
- CYP1A2 (cytochrome P450 family 1 subfamily A member 2): AC50 3162.28 nM
- CYP2C19 (cytochrome P450 family 2 subfamily C member 19): AC50 3162.28 nM; Potency 3162.3 nM
- CYP2C9 (cytochrome P450 family 2 subfamily C member 9): AC50 1584.89 nM; Potency 1584.9 nM
- HIF1A (hypoxia inducible factor 1 subunit alpha): Potency 3162.3 nM
- HPGD (15-hydroxyprostaglandin dehydrogenase): Potency 562.3 nM
- HSD17B10 (hydroxysteroid 17-beta dehydrogenase 10): Potency 1000.0 nM; Potency 125.9 nM
